Disease: COACH syndrome 1
Species: Homo sapiens
Database: GenCC gene-disease validity submissions
Identifier: MONDO:0008996

Genes (4):
- INPP5E (inositol polyphosphate-5-phosphatase E): supportive (autosomal recessive, Orphanet) PMID:19668216 PMID:20301500
- CC2D2A (coiled-coil and C2 domain containing 2A): supportive (autosomal recessive, Orphanet) PMID:19574260 PMID:20301500
- TMEM67 (transmembrane protein 67): strong (autosomal recessive, Ambry Genetics); supportive (autosomal recessive, Orphanet) PMID:17160906 PMID:19574260
- RPGRIP1L (RPGRIP1 like): supportive (autosomal recessive, Orphanet) PMID:19574260 PMID:20301500
